Organism: Homo sapiens
Source: Rat Genome Database disease ontology annotations
Evidence codes: EXP inferred from experiment; IAGP association of genotype and phenotype

Genes annotated directly (1):
- WNK3 (WNK lysine deficient protein kinase 3): EXP from CTD; IAGP from ClinVar; IAGP from OMIM; 1 more

Disease: Prieto syndrome
A syndromic X-linked intellectual disability characterized by intellectual disability, facial dysmorphism, patella luxation, clinodactyly, subcortical cerebral atrophy, and abnormal growth of the teeth that has material basis in hemizygous mutation in the WNK3 gene on chromosome Xp11.
Identifier: DOID:0060805
Synonyms: MRXS2; Prieto-Badia-Mulas syndrome; Prieto X-linked mental retardation syndrome; PRS; WNK3-RELATED CONDITION; X-linked dysmorphic syndrome with mental retardation
Parent terms: is a syndromic X-linked intellectual disability; is a X-linked recessive disease; is a syndrome; is a Craniofacial Abnormalities
